# STAT3

Organism: Homo sapiens
Source: Enrichr library BioPlex 2017
Set type: proteins that physically interact with the named protein or belong to its complex
Resource: http://bioplex.hms.harvard.edu/

Genes (17):
- PVR (PVR cell adhesion molecule)
- RP2 (RP2 activator of ARL3 GTPase)
- CACNG2 (calcium voltage-gated channel auxiliary subunit gamma 2)
- TRPV5 (transient receptor potential cation channel subfamily V member 5)
- MBLAC2 (metallo-beta-lactamase domain containing 2)
- C3AR1 (complement C3a receptor 1)
- DDX19B (DEAD-box helicase 19B)
- PACC1 (proton activated chloride channel 1)
- CDK15 (cyclin dependent kinase 15)
- TCEAL1 (transcription elongation factor A like 1)
- DLK2 (delta like non-canonical Notch ligand 2)
- STAT1 (signal transducer and activator of transcription 1)
- TBC1D22B (TBC1 domain family member 22B)
- VASN (vasorin)
- IL20RA (interleukin 20 receptor subunit alpha)
- AZU1 (azurocidin 1)
- LRRC32 (leucine rich repeat containing 32)
